# regulation of penile erection (GO:0060405)

Organism: Mus musculus
Source: miEAA, GO Annotations indirect mature

microRNAs (13):
mmu-let-7b-5p, mmu-miR-19b-3p, mmu-miR-301b-3p, mmu-miR-329-3p, mmu-miR-3572-3p, mmu-miR-362-3p, mmu-miR-466f-3p, mmu-miR-466i-3p, mmu-miR-466m-3p, mmu-miR-466o-3p, mmu-miR-467f, mmu-miR-669f-3p, mmu-miR-7b-5p
